Gene list: MP_ABNORMAL_MUSCLE_PRECURSOR_CELL_PHYSIOLOGY
Species: Mus musculus
Database: MSigDB 2026.2.Mm, Mammalian Phenotype Ontology
Description: anomaly in the function of cells that will develop into muscle cells
Exact source: MP:0012186

Members (9):
- Lbx1 (ladybird homeobox 1)
- Il6 (interleukin 6)
- Myf5 (myogenic factor 5)
- Six1 (sine oculis-related homeobox 1)
- Cxcr4 (C-X-C motif chemokine receptor 4)
- Pax3 (paired box 3)
- Met (met proto-oncogene, receptor tyrosine kinase)
- Tmem182 (transmembrane protein 182)
- Gab1 (growth factor receptor bound protein 2-associated protein 1)
